# NONHSAG007371

Organism: Homo sapiens
Source: miEAA, NPInter mature

microRNAs (6):
- hsa-miR-138-2-3p
- hsa-miR-218-1-3p
- hsa-miR-296-3p
- hsa-miR-29b-2-5p
- hsa-miR-338-3p
- hsa-miR-29a-5p
